# SNX10

Organism: Homo sapiens
Source: Harmonizome dataset Pathway Commons Protein-Protein Interactions
Set type: interacting protein
Association: protein-protein associations from low-throughput or high-throughput protein-protein interaction data
Measurement: association by data aggregation

sorting nexin 10. This gene encodes a member of the sorting nexin family. Members of this family contain a phox (PX) domain, which is a phosphoinositide binding domain, and are involved in intracellular trafficking. This protein does not contain a coiled coil region, like some family members. This gene may play a role in regulating endosome homeostasis. Alternative splicing results in multiple transcript variants. [provided by RefSeq, Dec 2010] (NCBI Entrez Gene Database, 29887)

Genes (2):
ELAVL1 UBC

Link: http://www.ncbi.nlm.nih.gov/gene/29887
